# DOK

Organism: Homo sapiens
Source: Harmonizome dataset Sanger Dependency Map Cancer Cell Line Proteomics
Set type: cell line
Association: gene-cell line associations by differential expression of genes across cell lines
Measurement: protein expression by mass spectrometry

Higher abundance (100):
ADGB, AKAP6, ALB, ANKHD1, AP1G1, ASB7, ATP1A1, ATP1B3, BEX4, BRD2, CD109, CDH3, CHD1L, CHMP7, COASY, COL17A1, CSNK1A1, CWF19L2, CYB5R1, DCTN4, DHX16, DNAJC7, DPM3, DRC11, DST,
EGFR, EPB41L1, FAM174A, FTO, GNL1, GRB7, HINT2, HLA-E, ITGA6, ITIH2, KEAP1, KIF20B, KRT1, KRT10, KRT14, KRT15, KRT17, KRT5, KRT77, LAMB3, LEMD2, LOC105371061, LRP10, MANBA, MED20,
MPRIP, MRI1, MRPL57, MYO1B, MYO1E, NAA25, NEO1, NOM1, NPR2, NUP107, NUP188, NUP93, NUP98, ORC2, OSBPL1A, PDE3A, PDPR, PIGO, PIN1, PPP4R2, PRNP, PROM2, PTPRA, RFFL, RHOT2,
RNA5SP422, RSL24D1, SHROOM3, SLC1A3, SLC29A1, SLC3A2, SLC7A1, SLC7A5, SMC5, SRGAP2, STOML2, SUMF2, SUN2, SURF1, SYNPO, TGM3, TJAP1, TNFAIP2, TNFRSF21, TP53, UBE4A, UQCR10, VPS13C, VPS52, ZNF281

Lower abundance (100):
- ALDOA (aldolase, fructose-bisphosphate A)
- ALDOC (aldolase, fructose-bisphosphate C)
- ANAPC7 (anaphase promoting complex subunit 7)
- ANP32B (acidic nuclear phosphoprotein 32 family member B)
- ARHGAP23 (Rho GTPase activating protein 23)
- ARHGEF34P (Rho guanine nucleotide exchange factor 34, pseudogene)
- ATP6V1G1 (ATPase H+ transporting V1 subunit G1)
- AURKA (aurora kinase A)
- BRD4 (bromodomain containing 4)
- CASP6 (caspase 6)
- CBX3 (chromobox 3)
- CPSF6 (cleavage and polyadenylation specific factor 6)
- CSDE1 (cold shock domain containing E1)
- CTPS1 (CTP synthase 1)
- DAXX (death domain associated protein)
- DDX46 (DEAD-box helicase 46)
- DNAJA1 (DnaJ heat shock protein family (Hsp40) member A1)
- DPF2 (double PHD fingers 2)
- EEF1B2 (eukaryotic translation elongation factor 1 beta 2)
- EFEMP1 (EGF-like fibulin extracellular matrix protein 1)
- EIF2S2 (eukaryotic translation initiation factor 2 subunit beta)
- EIF2S3 (eukaryotic translation initiation factor 2 subunit gamma)
- EIF3G (eukaryotic translation initiation factor 3 subunit G)
- EIF3J (eukaryotic translation initiation factor 3 subunit J)
- EIF4B (eukaryotic translation initiation factor 4B)
- EIF5B (eukaryotic translation initiation factor 5B)
- EWSR1 (EWS RNA binding protein 1)
- EXOSC1 (exosome component 1)
- FUBP1 (far upstream element binding protein 1)
- FUS (FUS DNA/RNA binding protein)
- G3BP2 (G3BP stress granule assembly factor 2)
- GALK2 (galactokinase 2)
- GDI2 (GDP dissociation inhibitor 2)
- GMDS (GDP-mannose 4,6-dehydratase)
- HMGB1 (high mobility group box 1)
- HPSE (heparanase)
- KHSRP (KH-type splicing regulatory protein)
- LARP1 (La ribonucleoprotein 1, translational regulator)
- LOC646034
- LUC7L3 (LUC7 like 3 pre-mRNA splicing factor)
- MAT2A (methionine adenosyltransferase 2A)
- MED24 (mediator complex subunit 24)
- METAP1 (methionyl aminopeptidase 1)
- MORF4L1 (mortality factor 4 like 1)
- MTHFD2 (methylenetetrahydrofolate dehydrogenase (NADP+ dependent) 2, methenyltetrahydrofolate cyclohydrolase)
- NCBP2 (nuclear cap binding protein subunit 2)
- NDUFAB1 (NADH:ubiquinone oxidoreductase subunit AB1)
- NRF1 (nuclear respiratory factor 1)
- NUCKS1 (nuclear casein kinase and cyclin dependent kinase substrate 1)
- NYAP1 (neuronal tyrosine phosphorylated phosphoinositide-3-kinase adaptor 1)
- POLD2 (DNA polymerase delta 2, accessory subunit)
- PRRC1 (proline rich coiled-coil 1)
- PSMA1 (proteasome 20S subunit alpha 1)
- PSMA4 (proteasome 20S subunit alpha 4)
- PSMA7 (proteasome 20S subunit alpha 7)
- PSMD6 (proteasome 26S subunit, non-ATPase 6)
- PTBP2 (polypyrimidine tract binding protein 2)
- PTGES3 (prostaglandin E synthase 3)
- PUF60 (poly(U) binding splicing factor 60)
- RAB3GAP1 (RAB3 GTPase activating protein catalytic subunit 1)
- RPL10 (ribosomal protein L10)
- RPL17 (ribosomal protein L17)
- RPL23 (ribosomal protein L23)
- RPL23A (ribosomal protein L23a)
- RPL32 (ribosomal protein L32)
- RPL36 (ribosomal protein L36)
- RPS17 (ribosomal protein S17)
- RPS19 (ribosomal protein S19)
- RPS2 (ribosomal protein S2)
- RPS20 (ribosomal protein S20)
- RPS21 (ribosomal protein S21)
- RPS29 (ribosomal protein S29)
- RPS3A (ribosomal protein S3A)
- RPS5 (ribosomal protein S5)
- RPS6 (ribosomal protein S6)
- RPS8 (ribosomal protein S8)
- RTF1 (RTF1 homolog, Paf1/RNA polymerase II complex component)
- RWDD3 (RWD domain containing 3)
- SF3B5 (splicing factor 3b subunit 5)
- SNAP29 (synaptosome associated protein 29)
- SOD1 (superoxide dismutase 1)
- SRFBP1 (serum response factor binding protein 1)
- SRP19 (signal recognition particle 19)
- SRP68 (signal recognition particle 68)
- SRRM1 (serine and arginine repetitive matrix 1)
- SRSF11 (serine and arginine rich splicing factor 11)
- SRSF5 (serine and arginine rich splicing factor 5)
- SYF2 (SYF2 pre-mRNA splicing factor)
- TBC1D15 (TBC1 domain family member 15)
- TCERG1 (transcription elongation regulator 1)
- TFIP11 (tuftelin interacting protein 11)
- TICRR (TOPBP1 interacting checkpoint and replication regulator)
- TIMCC (TIM double twin CX3C motif chaperone)
- TMOD2 (tropomodulin 2)
- TRNT1 (tRNA nucleotidyl transferase 1)
- UHRF1 (ubiquitin like with PHD and ring finger domains 1)
- VPS13A (vacuolar protein sorting 13 homolog A)
- YBX1 (Y-box binding protein 1)
- ZC3H15 (zinc finger CCCH-type containing 15)
- ZNF207 (zinc finger protein 207)

Link: https://cellmodelpassports.sanger.ac.uk/passports/SIDM00540
